Set: Ebstein's anomaly
Species: Homo sapiens
Database: Enrichr library Rare Diseases AutoRIF Gene Lists
Set type: genes associated with a disease
Resource: https://amp.pharm.mssm.edu/geneshot/

Genes (94):
MARS1, CSPG4, AKAP12, TPM1, KIT, GAN, PRDM16, GLS, LOX, CUX1, NPHS2, SMO, AASS, POLL, REN, SHD, KY, PDLIM5, FGF12, BMPR1A, SRI, PTS, NKX2-5, TPM3, ACE,
PVR, HEY1, RAN, PTER, TRIM71, SLC19A2, HAND2, MPI, STAR, ZFPM2, C3, MYH7, CRP, PSD, LPO, CHD1, MSN, KIN, AFM, MOK, HEY2, HRC, ANG, CAD, EIF4EBP2,
SCN5A, SCD, UBC, CHIA, HTT, HES3, GATA4, BCR, APCS, GATA6, STS, ID1, TTPA, DOLK, BOLL, ASL, EGFR, POLE, RHO, NAV1, MYH6, NEBL, ASF1A, HIRA, FLNA,
BAD, VIT, STRADA, IDE, PIP, NODAL, EFS, MIP, EPO, MAL, ECD, CCS, SKI, SRF, ATR, SIX1, RERE, COIL, AGA
